Set: positive regulation of cell growth
Species: Homo sapiens
Database: Harmonizome dataset GO Biological Process Annotations 2015
Description: Any process that activates or increases the frequency, rate, extent or direction of cell growth. (Gene Ontology, GO_0030307)
Link: http://amigo.geneontology.org/amigo/term/GO:0030307
Set type: biological process

Genes (110):
- ADAM10 (ADAM metallopeptidase domain 10)
- ADAM17 (ADAM metallopeptidase domain 17)
- ADNP2 (ADNP homeobox 2)
- ADRB1 (adrenoceptor beta 1)
- AKAP6 (A-kinase anchoring protein 6)
- AKT1 (AKT serine/threonine kinase 1)
- ALOX12 (arachidonate 12-lipoxygenase, 12S type)
- ANAPC2 (anaphase promoting complex subunit 2)
- APOE (apolipoprotein E)
- AVP (arginine vasopressin)
- AVPR1A (arginine vasopressin receptor 1A)
- BCL2 (BCL2 apoptosis regulator)
- BMPR2 (bone morphogenetic protein receptor type 2)
- CD38 (CD38 molecule)
- CDH4 (cadherin 4)
- CDKL5 (cyclin dependent kinase like 5)
- CDKN2AIP (CDKN2A interacting protein)
- CEP43 (centrosomal protein 43)
- CIB1 (calcium and integrin binding 1)
- CSNK2A1 (casein kinase 2 alpha 1)
- CSNK2A3 (casein kinase 2 alpha 3)
- CXCL12 (C-X-C motif chemokine ligand 12)
- CXCL16 (C-X-C motif chemokine ligand 16)
- CYBA (cytochrome b-245 alpha chain)
- DDX3X (DEAD-box helicase 3 X-linked)
- DERL2 (derlin 2)
- DNPH1 (2'-deoxynucleoside 5'-phosphate N-hydrolase 1)
- DSCAM (DS cell adhesion molecule)
- ERBB2 (erb-b2 receptor tyrosine kinase 2)
- EXOSC2 (exosome component 2)
- EXOSC4 (exosome component 4)
- EXOSC9 (exosome component 9)
- EXTL3 (exostosin like glycosyltransferase 3)
- F2 (coagulation factor II, thrombin)
- FN1 (fibronectin 1)
- FXN (frataxin)
- GOLGA4 (golgin A4)
- GSK3B (glycogen synthase kinase 3 beta)
- H1-5 (H1.5 linker histone, cluster member)
- H3-5 (H3.5 histone)
- HBEGF (heparin binding EGF like growth factor)
- HDGFL2 (HDGF like 2)
- HEMK2 (HemK methyltransferase 2, ETF1 glutamine and histone H4 lysine)
- HPN (hepsin)
- HYAL1 (hyaluronidase 1)
- IGFBP1 (insulin like growth factor binding protein 1)
- IL2 (interleukin 2)
- IL9 (interleukin 9)
- IL9R (interleukin 9 receptor)
- ILK (integrin linked kinase)
- INO80 (INO80 complex ATPase subunit)
- INS (insulin)
- ISLR2 (immunoglobulin superfamily containing leucine rich repeat 2)
- IST1 (IST1 factor associated with ESCRT-III)
- KRT17 (keratin 17)
- LEF1 (lymphoid enhancer binding factor 1)
- LGI1 (leucine rich glioma inactivated 1)
- LIMK1 (LIM domain kinase 1)
- LPAR3 (lysophosphatidic acid receptor 3)
- MACF1 (microtubule actin crosslinking factor 1)
- MAP1B (microtubule associated protein 1B)
- MAP2K5 (mitogen-activated protein kinase kinase 5)
- MAPT (microtubule associated protein tau)
- MEGF8 (multiple EGF like domains 8)
- MMP14 (matrix metallopeptidase 14)
- MTPN (myotrophin)
- NDEL1 (nudE neurodevelopment protein 1 like 1)
- NGF (nerve growth factor)
- NOL8 (nucleolar protein 8)
- NRP1 (neuropilin 1)
- NTN1 (netrin 1)
- NTRK3 (neurotrophic receptor tyrosine kinase 3)
- PAFAH1B1 (platelet activating factor acetylhydrolase 1b regulatory subunit 1)
- PPP1R1C (protein phosphatase 1 regulatory inhibitor subunit 1C)
- PRSS2 (serine protease 2)
- PSMD10 (proteasome 26S subunit, non-ATPase 10)
- PTK2B (protein tyrosine kinase 2 beta)
- RAB11A (RAB11A, member RAS oncogene family)
- RND2 (Rho family GTPase 2)
- RPS6KA1 (ribosomal protein S6 kinase A1)
- RPS6KA3 (ribosomal protein S6 kinase A3)
- S100A8 (S100 calcium binding protein A8)
- S100A9 (S100 calcium binding protein A9)
- SEMA4D (semaphorin 4D)
- SEMA5A (semaphorin 5A)
- SEMA7A (semaphorin 7A (JohnMiltonHagen blood group))
- SFN (stratifin)
- SFRP1 (secreted frizzled related protein 1)
- SFRP2 (secreted frizzled related protein 2)
- SLC25A33 (solute carrier family 25 member 33)
- SLC44A4 (solute carrier family 44 member 4)
- SLC9A1 (solute carrier family 9 member A1)
- SPHK1 (sphingosine kinase 1)
- SRF (serum response factor)
- SUPV3L1 (Suv3 like RNA helicase)
- TAF9 (TATA-box binding protein associated factor 9)
- TAF9B (TATA-box binding protein associated factor 9b)
- TGFB2 (transforming growth factor beta 2)
- TGFBR1 (transforming growth factor beta receptor 1)
- TNFRSF12A (TNF receptor superfamily member 12A)
- TRIM32 (tripartite motif containing 32)
- TRPV2 (transient receptor potential cation channel subfamily V member 2)
- TWF2 (twinfilin actin binding protein 2)
- UCN (urocortin)
- USP47 (ubiquitin specific peptidase 47)
- UTS2R (urotensin 2 receptor)
- VEGFA (vascular endothelial growth factor A)
- WNT3 (Wnt family member 3)
- WNT3A (Wnt family member 3A)
- ZNF639 (zinc finger protein 639)
